GO term: Golgi-associated vesicle membrane
Species: Rattus norvegicus
Database: Gene Ontology annotations
Description: The lipid bilayer surrounding a vesicle associated with the Golgi apparatus.
Identifier: GO:0030660
Parent terms: is a cytoplasmic vesicle membrane; is a bounding membrane of organelle; part of Golgi-associated vesicle
Child terms with annotated genes: trans-Golgi network transport vesicle membrane (20); COPI-coated vesicle membrane (20)
Aspect: cellular component
Evidence codes: IBA biological aspect of ancestor; IDA direct assay; IEA electronic annotation; ISO sequence orthology; ISS sequence or structural similarity; TAS traceable author statement

Genes annotated directly (7):
- Cspg5 (chondroitin sulfate proteoglycan 5): located in, ISS; ISO
- Gja1 (gap junction protein, alpha 1): located in, TAS
- Itm2b (integral membrane protein 2B): located in, ISS; ISO
- Pi4ka (phosphatidylinositol 4-kinase alpha): located in, IDA PMID:8662589
- Sppl2b (signal peptide peptidase-like 2B): is active in, IBA | located in, ISS; ISO
- Sppl2c (signal peptide peptidase like 2C): is active in, IBA
- Zdhhc13 (zDHHC palmitoyltransferase 13): located in, IEA; ISO

Genes annotated directly: located in, ISO (4):
Sppl3, Gphra, Sppl2a, Zdhhc17

Further genes annotated to more specific terms (40):
Clta Kdelr1 Nrgn Slc18a3 Clba1 AC105531.1 Ap1b1 Golga5 Tmed3 Ap1m2 Scyl1 Copz1 Ap1s2 Ap2b1 Copb1 Ap1s3 Ap1m1 Ap1g1 Copa Ap1s1 Arcn1 Cltc Ap4b1 Copg2 Copb2
AABR07071244.1 Copg1 Kdelr3 Dipk2a Vma12 Copz2 Synrg Cope Tmed2 Aftph Rassf9 Cltb Kdelr2 Ap1g2 Tmed7
